# m-AAA complex

Organism: Sus scrofa
Source: Gene Ontology annotations
Aspect: cellular component
Evidence codes: IBA biological aspect of ancestor; IEA electronic annotation

Protease complex of the mitochondrial inner membrane that is involved in mitochondrial protein turnover and in processing of proteins imported into mitochondria.

Genes annotated directly (2):
- AFG3L2 (AFG3 like matrix AAA peptidase subunit 2): part of, IBA; IEA
- SPG7 (SPG7 matrix AAA peptidase subunit, paraplegin): part of, IBA; IEA

Identifier: GO:0005745
Parent terms: is a inner mitochondrial membrane protein complex; is a peptidase complex
